circadian rhythm
Rattus norvegicus, Gene Ontology annotations

Any biological process in an organism that recurs with a regularity of approximately 24 hours.

Identifier: GO:0007623
Synonyms: circadian process
Parent terms: is a rhythmic process
Child terms with annotated genes: circadian regulation of gene expression (73); circadian behavior (33); circadian temperature homeostasis (4); circadian regulation of translation (2)
Aspect: biological process
Evidence codes: IBA biological aspect of ancestor; IDA direct assay; IEA electronic annotation; IEP expression pattern; IMP mutant phenotype; ISO sequence orthology; ISS sequence or structural similarity; NAS non-traceable author statement

Genes annotated directly (86):
- Nfil3 (nuclear factor, interleukin 3 regulated): involved in, IEA; IBA
- Star (steroidogenic acute regulatory protein): involved in, IEP PMID:19190255
- Actb (actin, beta): involved in, IEP PMID:9483199
- Nono (non-POU domain containing, octamer-binding): involved in, IMP PMID:15860628
- Cdk4 (cyclin-dependent kinase 4): involved in, IEP PMID:11598123
- Arrb2 (arrestin, beta 2): involved in, IEP PMID:34919270
- Atg7 (autophagy related 7): involved in, IEP PMID:32272782
- Hs3st2 (heparan sulfate-glucosamine 3-sulfotransferase 2): involved in, IDA PMID:12601002
- Cldn4 (claudin 4): involved in, IEP PMID:20091493
- Lep (leptin): involved in, IEP PMID:21164040
- Nrxn1 (neurexin 1): involved in, IEP PMID:22662246
- Adcy1 (adenylate cyclase 1): involved in, IEP PMID:8855334
- Per2 (period circadian regulator 2): acts upstream of or within, ISO | involved in, IEP PMID:15094047; IEP PMID:9765215; IEP PMID:9878515; IEA; 1 more
- Tyms (thymidylate synthetase): involved in, IEP PMID:19628084
- Tph1 (tryptophan hydroxylase 1): involved in, IEP PMID:18705647; IEA
- Bhlhe40 (basic helix-loop-helix family, member e40): involved in, IEP PMID:12397359; ISS; IEA; ISO
- Nr1d1 (nuclear receptor subfamily 1, group D, member 1): acts upstream of or within, ISO | involved in, IEP PMID:24144766; IEA; ISO
- Kcnh7 (potassium voltage-gated channel subfamily H member 7): involved in, IEP PMID:17322986
- Aanat (aralkylamine N-acetyltransferase): involved in, IEP PMID:16166080; IEP PMID:18321474; IBA; IEA; 1 more
- Adipoq (adiponectin, C1Q and collagen domain containing): involved in, IEP PMID:21164040
- Ahr (aryl hydrocarbon receptor): involved in, IEP PMID:9813174
- Egfr (epidermal growth factor receptor): involved in, IEP PMID:12454858
- Hmgb1 (high mobility group box 1): involved in, IEP PMID:17226794
- Rorc (RAR-related orphan receptor C): involved in, IEP PMID:15781226
- Erbb3 (erb-b2 receptor tyrosine kinase 3): involved in, IEP PMID:12454858
- Phlpp1 (PH domain and leucine rich repeat protein phosphatase 1): involved in, IEP PMID:10570941
- Slc4a1 (solute carrier family 4 member 1 (Diego blood group)): involved in, IEP PMID:21903759
- Hnrnpr (heterogeneous nuclear ribonucleoprotein R): involved in, IEP PMID:15798208
- Gnrhr (gonadotropin releasing hormone receptor): involved in, IEP PMID:22356123
- Bhlhe41 (basic helix-loop-helix family, member e41): involved in, IEP PMID:12397359; IEA; ISO
- Nr3c1 (nuclear receptor subfamily 3, group C, member 1): involved in, IEP PMID:16673181
- Arnt (aryl hydrocarbon receptor nuclear translocator): involved in, IEP PMID:9813174
- Rora (RAR-related orphan receptor A): involved in, IEP PMID:15781226
- Cry1 (cryptochrome circadian regulator 1): acts upstream of or within, ISO | involved in, ISS; IEA; ISO
- Jund (JunD proto-oncogene, AP-1 transcription factor subunit): involved in, IEP PMID:10987819
- Elovl4 (ELOVL fatty acid elongase 4): involved in, IEP PMID:24736612
- Nampt (nicotinamide phosphoribosyltransferase): involved in, IEP PMID:26547053; ISO
- Nkx2-1 (NK2 homeobox 1): involved in, IEP PMID:22356123
- Pdia3 (protein disulfide isomerase family A, member 3): involved in, IEP PMID:16375900
- Creb1 (cAMP responsive element binding protein 1): involved in, IEP PMID:21367864; IEA; ISO
- Becn1 (beclin 1): involved in, IEP PMID:32272782
- Adcy6 (adenylate cyclase 6): involved in, IEP PMID:16166080
- Tph2 (tryptophan hydroxylase 2): involved in, IEP PMID:15194882; IEP PMID:32532168; IEA
- Htr7 (5-hydroxytryptamine receptor 7): involved in, IEA
- Drd4 (dopamine receptor D4): involved in, IEP PMID:18778704; IEP PMID:19482058
- Pax4 (paired box 4): involved in, IEP PMID:19012751
- Crx (cone-rod homeobox): involved in, IEP PMID:9465110
- Prl (prolactin): involved in, IEP PMID:17726143
- Clock (clock circadian regulator): acts upstream of or within, ISO | involved in, NAS PMID:10095082; IEP PMID:10471199; IEA; ISO
- Hnrnpl (heterogeneous nuclear ribonucleoprotein L): involved in, IEP PMID:15798208
- Prokr1 (prokineticin receptor 1): involved in, IBA
- F7 (coagulation factor VII): involved in, IEP PMID:2607889
- Nr1d2 (nuclear receptor subfamily 1, group D, member 2): involved in, IEA
- Per1 (period circadian regulator 1): involved in, IMP PMID:11122332; IEP PMID:12176169; IEP PMID:15094047; IEA; 1 more
- Atp7b (ATPase copper transporting beta): involved in, IEP PMID:9920665
- Tnf (tumor necrosis factor): involved in, IEP PMID:9483199
- Sftpa1 (surfactant protein A1): involved in, IEP PMID:12872443
- Per3 (period circadian regulator 3): acts upstream of or within, ISO | involved in, IEA
- Cartpt (CART prepropeptide): involved in, IEP PMID:15138156
- Homer1 (homer scaffold protein 1): involved in, IEP PMID:15308308
- Rorb (RAR-related orphan receptor B): involved in, IEP PMID:15781226; IEP PMID:18321474
- Mat2a (methionine adenosyltransferase 2A): involved in, IDA PMID:15504733
- Fblim1 (filamin binding LIM protein 1): involved in, IEP PMID:15798208
- Fosl2 (FOS like 2, AP-1 transcription factor subunit): involved in, IEP PMID:10987819; IEP PMID:21367864
- Rpe65 (retinoid isomerohydrolase RPE65): involved in, IEP PMID:12742352
- Agrp (agouti related neuropeptide): involved in, IEP PMID:21060311
- Dpyd (dihydropyrimidine dehydrogenase): involved in, IEP PMID:19628084; IDA PMID:3202908; IDA PMID:8504424
- Ddc (dopa decarboxylase): involved in, IEP PMID:12047348
- Cry2 (cryptochrome circadian regulator 2): acts upstream of or within, ISO | involved in, IEP PMID:11804325; ISS; IEA; ISO
- Nfilz (NFIL3 like basic leucine zipper): involved in, IBA
- Mtnr1a (melatonin receptor 1A): involved in, IEP PMID:23895529
- Ass1 (argininosuccinate synthase 1): involved in, ISS; IEA; ISO
- Syncrip (synaptotagmin binding, cytoplasmic RNA interacting protein): involved in, IEP PMID:15798208
- Prf1 (perforin 1): involved in, IMP PMID:16309885
- Slc6a4 (solute carrier family 6 member 4): involved in, IMP PMID:18482738
- Rbm4b (RNA binding motif protein 4B): involved in, ISS; IBA; ISO
- Sftpb (surfactant protein B): involved in, IEP PMID:12872443
- Prokr2 (prokineticin receptor 2): acts upstream of or within, ISO | involved in, IBA
- Sftpc (surfactant protein C): involved in, IEP PMID:12872443
- Cyp7b1 (cytochrome P450 family 7 subfamily B member 1): involved in, IDA PMID:12759897
- Jun (Jun proto-oncogene, AP-1 transcription factor subunit): involved in, IEP PMID:10987819
- Bmal1 (basic helix-loop-helix ARNT like 1): acts upstream of or within, ISO | involved in, IEP PMID:9735336; IEP PMID:9878515; IBA; IEA; 1 more
- Lipc (lipase C, hepatic type): involved in, IEP PMID:9728079
- Slc9a3 (solute carrier family 9 member A3): involved in, IEP PMID:15780093
- Egr1 (early growth response 1): involved in, IEP PMID:21363938
- Abcb1a (ATP binding cassette subfamily B member 1A): involved in, IEP PMID:20668054

Genes annotated directly: acts upstream of or within, ISO (12):
Abcg2, Agrn, Atoh7, Atp1a3, Bmal2, Col6a1, Ddx5, Dhx9, Kcnma1, Prkg2, Prok2, Setx

Genes annotated directly: involved in, ISO (27):
- Bdnf (brain-derived neurotrophic factor)
- Suv39h1 (SUV39H1 histone lysine methyltransferase)
- Mettl3 (methyltransferase 3, N6-adenosine-methyltransferase complex catalytic subunit)
- Sirt1 (sirtuin 1)
- Nrip1 (nuclear receptor interacting protein 1)
- Igf1 (insulin-like growth factor 1)
- Ntrk2 (neurotrophic receptor tyrosine kinase 2)
- Atf5 (activating transcription factor 5)
- Suv39h2 (SUV39H2 histone lysine methyltransferase)
- Id1 (inhibitor of DNA binding 1)
- Fas (Fas cell surface death receptor)
- Ngf (nerve growth factor)
- Scn9a (sodium voltage-gated channel alpha subunit 9)
- Crem (cAMP responsive element modulator)
- Ncoa2 (nuclear receptor coactivator 2)
- Scn11a (sodium voltage-gated channel alpha subunit 11)
- Id3 (inhibitor of DNA binding 3)
- Nos2 (nitric oxide synthase 2)
- Thrap3 (thyroid hormone receptor associated protein 3)
- Klf10 (KLF transcription factor 10)
- Klf9 (KLF transcription factor 9)
- Id4 (inhibitor of DNA binding 4)
- Ngfr (nerve growth factor receptor)
- Id2 (inhibitor of DNA binding 2)
- Ep300 (EP300 lysine acetyltransferase)
- Npas2 (neuronal PAS domain protein 2)
- Tp53 (tumor protein p53)

Genes annotated directly: involved in, IEA; ISO (12):
- Atf4 (activating transcription factor 4)
- Hdac1 (histone deacetylase 1)
- Lgr4 (leucine-rich repeat-containing G protein-coupled receptor 4)
- Mttp (microsomal triglyceride transfer protein)
- Noct (nocturnin)
- Nr0b2 (nuclear receptor subfamily 0, group B, member 2)
- Ntrk1 (neurotrophic receptor tyrosine kinase 1)
- Ntrk3 (neurotrophic receptor tyrosine kinase 3)
- Prox1 (prospero homeobox 1)
- Scn10a (sodium voltage-gated channel alpha subunit 10)
- Srebf1 (sterol regulatory element binding transcription factor 1)
- Top1 (DNA topoisomerase I)

Genes annotated directly: involved in, ISS; ISO (5):
Dyrk1a, Timeless, Ndufa9, Gsk3b, Impdh2

Further genes annotated to more specific terms (64):
- Adk (adenosine kinase)
- Ahcy (adenosylhomocysteinase)
- Ankfn1 (ankyrin-repeat and fibronectin type III domain containing 1)
- Bloc1s6 (biogenesis of lysosomal organelles complex 1 subunit 6)
- Btbd9 (BTB domain containing 9)
- Cavin3 (caveolae associated protein 3)
- Ces1d (carboxylesterase 1D)
- Ciart (circadian associated repressor of transcription)
- Cntnap2 (contactin associated protein 2)
- Csnk1d (casein kinase 1, delta)
- Csnk1e (casein kinase 1, epsilon)
- Drd2 (dopamine receptor D2)
- Drd3 (dopamine receptor D3)
- Gabrb3 (gamma-aminobutyric acid type A receptor subunit beta 3)
- Gfpt1 (glutamine fructose-6-phosphate transaminase 1)
- Gpr157 (G protein-coupled receptor 157)
- Gpr176 (G protein-coupled receptor 176)
- Hcrtr2 (hypocretin receptor 2)
- Hdac2 (histone deacetylase 2)
- Hdac3 (histone deacetylase 3)
- Hnf1b (HNF1 homeobox B)
- Hnrnpd (heterogeneous nuclear ribonucleoprotein D)
- Hnrnpu (heterogeneous nuclear ribonucleoprotein U)
- Huwe1 (HECT, UBA and WWE domain containing E3 ubiquitin protein ligase 1)
- Kcnd2 (potassium voltage-gated channel subfamily D member 2)
- Kdm2a (lysine demethylase 2A)
- Kdm5a (lysine demethylase 5A)
- Kdm8 (lysine demethylase 8)
- Kmt2a (lysine methyltransferase 2A)
- LOC134478873 (serine/threonine-protein phosphatase PP1-beta catalytic subunit-like)
- Maged1 (MAGE family member D1)
- Mapk10 (mitogen activated protein kinase 10)
- Mc3r (melanocortin 3 receptor)
- Mta1 (metastasis associated 1)
- Mup4l1 (major urinary protein 4 like 1)
- Mybbp1a (MYB binding protein 1a)
- Mycbp2 (MYC binding protein 2)
- Naglu (N-acetyl-alpha-glucosaminidase)
- Ncor1 (nuclear receptor co-repressor 1)
- Nlgn3 (neuroligin 3)
- Nms (neuromedin S)
- Nudt12 (nudix hydrolase 12)
- Ogt (O-linked N-acetylglucosamine (GlcNAc) transferase)
- Pasd1 (PAS domain containing repressor 1)
- Pln (phospholamban)
- Pml (PML nuclear body scaffold)
- Ppara (peroxisome proliferator activated receptor alpha)
- Ppargc1a (PPARG coactivator 1 alpha)
- Ppp1ca (protein phosphatase 1 catalytic subunit alpha)
- Ppp1cb (protein phosphatase 1 catalytic subunit beta)
- Ppp1cc (protein phosphatase 1 catalytic subunit gamma)
- Prmt5 (protein arginine methyltransferase 5)
- Pten (phosphatase and tensin homolog)
- Rai1 (retinoic acid induced 1)
- Rbm4 (RNA binding motif protein 4)
- Relb (RELB proto-oncogene, NF-kB subunit)
- Rogdi (rogdi atypical leucine zipper)
- Sirt6 (sirtuin 6)
- Six3 (SIX homeobox 3)
- Th (tyrosine hydroxylase)
- Tnfrsf11a (TNF receptor superfamily member 11A)
- Usp2 (ubiquitin specific peptidase 2)
- Zfhx3 (zinc finger homeobox 3)
- Zpbp2 (zona pellucida binding protein 2)
